Disease: familial hypobetalipoproteinemia 2
Species: Homo sapiens
Database: Alliance of Genome Resources disease annotations
Description: A hypobetalipoproteinemia that has material basis in homozygous or compound heterozygous mutation in the ANGPTL3 gene on chromosome 1p31.
Identifier: DOID:0111061
Synonyms: ANGPTL3-RELATED CONDITION; Fhbl2; Hypobetalipoproteinemia, familial, 2; HYPOLIPIDEMIA, FAMILIAL, COMBINED
Parent terms: is a hypobetalipoproteinemia
Evidence codes: IAGP association of genotype and phenotype; IEA electronic annotation

Associated genes (2):
- ANGPTL3 (angiopoietin like 3): implicated, IAGP
- APOB (apolipoprotein B): implicated via orthology, IEA based on Apob (Mmu)
